TEAD4 (TEA domain transcription factor 4)
Homo sapiens, ChEA3 tissue library, other lower GI

Content: genes co-expressed with the factor in samples of this tissue

Co-expressed genes (300):
PEX16, ARL2, JAGN1, TMEM234, CLPP, MRPS5, GATD3, TMEM161A, HYAL3, FDX2, TMEM175, RPS5, FIS1, RPS12, SGTA, TRUB2, GPR137, SNX17, DPM2, GFUS, RPL8, ARL3, RNH1, CCDC167, JOSD2,
CCDC124, NUDT16L1, BORCS8-MEF2B, AATF, ABCB8, SCO2, UBA52, DNPH1, IFITM2, NOSIP, CLTA, ST20-MTHFS, PIN1, S100A16, GRWD1, BAD, ZMAT5, G6PC3, MRPL34, RNF7, TRADD, SNAPIN, ITPA, MRPS14, MRPS18B,
RPS27A, ADRM1, LSM2, NDUFS7, NXT1, MRPL58, EXOSC4, BTF3, RPS17, MRPL12, PSMD9, EIF1, ELOF1, MTX1, C19orf25, ZSWIM7, B3GAT3, RPL18, SELENOW, STOML2, MICOS13, CCS, IMP4, POLR2L, LAMTOR4,
REX1BD, TMEM222, MRPL51, APRT, NDUFA11, C12orf57, NTMT1, QTRT1, POLR2E, TBCB, MRPL28, GRPEL1, FAU, TIMM13, MRPS12, HAX1, TIMP1, PSME2, NSMCE1, NME2, MRTO4, ATP6V1F, PLPP7, SMIM7, STX8,
MPV17, MRPL23, IFITM3, SLC25A6, NDUFB7, IPO4, H2AC25, SNRPB, ISG15, LAMTOR1, COA4, RP11-79P5.10, GGT5, RPL18A, EIF3G, VARS1, LYAR, PHF5A, SH3BGRL3, TSSC4, PSMB10, NTHL1, MRPS34, MRPL48, FAM32A,
METTL1, ADM5, RNF181, CIAO2B, NDUFA6, ATP5PO, TMEM120A, RPS13, MRPL4, HIGD2A, NAPA, TXN2, PARL, NAA38, BOLA3, NDUFB11, RPL26L1, TMEM53, USE1, C1orf167, COMMD5, PSMB6, KLK8, DCPS, HSD17B10,
WDR83OS, NKIRAS2, AC012314.1, AC012314.2, AC012314.3, AC012314.4, AC012314.5, AC012314.6, STK32C, PARK7, ANAPC15, MTHFS, PSMD8, ALG3, DYNLL1, ELOB, EIF3K, SPSB3, ZNF428, RNASEK, PSME1, RPL29, SPCS1, OTUB1, DNAJC30,
CCDC12, AP2S1, MOSPD3, AKR1B1, RPS21, STX10, DDX49, NDUFS3, NDUFB2, ICAM3, DMAC2, SERTAD1, GPS1, SLC25A19, IDH3G, PEX39, TRAPPC1, GPX4, NHP2, TRNAU1AP, PRDX4, MRPL11, POP7, UXT, MKS1,
TMED1, FIBP, MRPL14, WDR18, MRPL55, UQCR11, AP1S1, COX6C, NPRL2, SSR4, RPS23, PFDN4, FLYWCH2, CUEDC2, NGRN, GSTP1, ALKBH4, ZNF593, IFITM1, SMOX, COXFA4, VAMP5, PSMB7, RP11-196G11.1, TEX264,
BCKDHA, DBI, MRPS24, PSMB8, PFDN5, COPS6, SELENOM, SSNA1, VPS25, GATB, TSPO, ANAPC11, SF3B4, COMMD6, TOMM6, THAP8, RP11-80H18.3, ISY1, PTRH2, UBALD1, YIF1A, NEDD8, DMAC1, PSMA7, ZNHIT1,
AIP, VPS28, RABAC1, DDIT3, SUPT4H1, NPM3, CEP164, PIN4, PSPN, UQCRH, FAM167B, ISOC2, TSPAN4, NDUFB8, TRMT61A, DDX54, POP5, PSMB5, PRDX5, SLC61A1, DAD1, HCFC1R1, PQBP1, MRPL16, POLD4,
HMBS, COX6A1, TOMM7, SSU72, EMC3, RPP21, MRPL27, TCF25, CREB3, VPS72, DDAH2, JMJD4, CAMTA1, RHOG, NUDC, RHOC, ATAD3C, NELFE, RPF1, COPS9, BABAM1, NOB1, KLK7, UQCC3, MRPL43
